ICD10:D75
Homo sapiens, DISEASES (Jensen lab), knowledge channel; confidence from 1 to 5

Genes annotated directly (2):
- EPO (erythropoietin): confidence 4, UniProtKB-KW
- BPGM (bisphosphoglycerate mutase): confidence 4, UniProtKB-KW

Genes annotated directly: confidence 5, MedlinePlus | confidence 4, UniProtKB-KW (4):
EGLN1, EPAS1, EPOR, VHL
